Organism: Homo sapiens
Source: Harmonizome dataset HPO Gene-Disease Associations
Set type: phenotype
Association: gene-phenotype associations by mapping disease genes to disease phenotypes
Measurement: association by data aggregation

Genes (36):
ARVCF, CAMKMT, CASR, CAV1, CCBE1, CHD7, CLCN7, COMT, CYP27B1, FAM111A, FAT4, GATA3, GCM2, GNA11, GNAS, GNAS-AS1, GP1BB, HIRA, IFT122, PPM1B, PREPL, PTH, RMRP, SEMA3E, SLC3A1,
SLC4A1, SNX10, STX16, TBCE, TBX1, TCIRG1, TNFSF11, TRPM6, UBR1, UFD1, VDR

Gene list: hypocalcemia
An abnormally decreased calcium concentration in the blood. (Human Phenotype Ontology, HP_0002901)
Link: http://compbio.charite.de/hpoweb/showterm?id=HP:0002901
